TIM22 complex
Homo sapiens, HGNC gene groups

References: PMID:27554484.

Identifier: HGNC group 1337

Members (5):
- TIMM10 (translocase of inner mitochondrial membrane 10)
- TIMM10B (translocase of inner mitochondrial membrane 10B)
- TIMM22 (translocase of inner mitochondrial membrane 22)
- TIMM29 (translocase of inner mitochondrial membrane 29)
- TIMM9 (translocase of inner mitochondrial membrane 9)
